GO term: plasma membrane selenite transport
Species: Macaca mulatta
Database: Gene Ontology annotations
Description: The directed movement of inorganic selenite (HSeO3-1 at physiological pH) across a plasma membrane.
Identifier: GO:0097080
Synonyms: plasma membrane hydrogenselenite transport
Parent terms: is a transmembrane transport
Aspect: biological process
Evidence codes: IEA electronic annotation

Genes annotated directly (1):
- SLC39A8 (solute carrier family 39 member 8): involved in, IEA
